neurodevelopmental disorder with hypotonia and speech delay
Caenorhabditis elegans, Alliance of Genome Resources disease annotations

A syndrome characterized by global developmental delay, impaired intellectual development with poor or absent speech, and fine and gross motor delay that has material basis in heterozygous or compound heterozygous mutation in the EIF4A2 gene on chromosome 3q27.3.

Identifier: DOID:0070512
Synonyms: NEDHSS; NEURODEVELOPMENTAL DISORDER WITH HYPOTONIA AND SPEECH DELAY, WITH OR WITHOUT SEIZURES
Parent terms: is a autosomal genetic disease; is a epilepsy; is a syndrome; is a Neurodevelopmental Disorders
Evidence codes: IEA electronic annotation

Associated genes (2):
- F57B9.3 (RNA helicase): implicated via orthology, IEA based on EIF4A2 (Hsa)
- inf-1 (Eukaryotic initiation factor 4A): implicated via orthology, IEA based on EIF4A2 (Hsa)
